Organism: Homo sapiens
Source: Harmonizome dataset GeneRIF Biological Term Annotations
Set type: biological term
Association: gene-biological term associations from literature-supported statements describing functions of genes
Measurement: association by literature curation

Genes (125):
CCL3 NEWENTRY ELP1 HMGB1 CCL4 DNM1 CLU HSPG2 MAP3K14 IL13 APLN REV3L HAS1 IGKC NFKBIA MYD88 NFKBIL1 PRKCE CCL2 BCL2 EGFR VDR NFKB1 CD28 MMP13
IGKV@ IGHG1 CD5 REV1 HOMER3 RHOA PLCG1 OPRD1 TNFSF10 TIRAP OPRK1 IRF3 IGL POLI JUN KCTD10 CCL5 GABARAPL1 REL NOX1 NAMPT CXCL8 VEGFA MMP9 TANK
CSK RBPJ OPRM1 PLCE1 CUX1 TIMP1 PTPRK IGLV@ PPARG IL6 POLL CETP SDC1 IKBKG SYK CSPG4 MIR657 RNASEK TNFRSF11B TIMP2 BCL2A1 CCR5 S100A9 NRG1 PROC
TNFSF11 NOS3 IRAK1 CD247 NOS2 POLK IKBKE B2M AKT2 TNFAIP3 GSK3B HBB MIR146A PTK2 BCL2L1 XIAP TNF TNFAIP1 ICAM1 GSTK1 IGFBP3 ATF1 MAPK1 HSPB2 PLAU
S100A8 IKBKB MAVS PPP1R14A MAPK8 RELA RIGI ACE POLH VPREB3 HIF1A EGF NFKBIZ POLM IGK STAT3 NFKB2 DGKK SLC16A1 GATA6 KL LCP2 TBK1 CHUK XAGE1B

Set: kappa
